Organism: Mus musculus
Source: miEAA, NPInter mature

microRNAs (5):
mmu-miR-7061-3p, mmu-miR-204-5p, mmu-miR-7670-3p, mmu-miR-188-5p, mmu-miR-211-5p

microRNA set: NONMMUG031457
